Organism: Homo sapiens
Source: miEAA, miRPathDB Reactome mature

microRNAs (15):
hsa-miR-140-5p, hsa-miR-206, hsa-miR-27a-3p, hsa-miR-376c-3p, hsa-miR-429, hsa-miR-433-3p, hsa-miR-4632-3p, hsa-miR-4643, hsa-miR-503-5p, hsa-miR-543, hsa-miR-548b-3p, hsa-miR-622, hsa-miR-6716-5p, hsa-miR-6826-5p, hsa-miR-7109-3p

microRNA set: FRS-mediated FGFR1 signaling
